# G protein-coupled GABA receptor activity

Organism: Danio rerio
Source: Gene Ontology annotations
Aspect: molecular function
Evidence codes: IBA biological aspect of ancestor; IEA electronic annotation

Combining with the amino acid gamma-aminobutyric acid (GABA, 4-aminobutyrate) and transmitting the signal across the membrane by activating an associated G-protein; promotes the exchange of GDP for GTP on the alpha subunit of a heterotrimeric G-protein complex.

Genes annotated directly: enables, IEA; IBA (4):
- gabbr1a (gamma-aminobutyric acid type B receptor subunit 1a)
- gabbr1b (gamma-aminobutyric acid type B receptor subunit 1b)
- gabbr2 (gamma-aminobutyric acid type B receptor subunit 2)
- gpr156 (G protein-coupled receptor 156)

Identifier: GO:0004965
Synonyms: G-protein coupled GABA receptor activity
Parent terms: is a G protein-coupled receptor activity; is a GABA receptor activity
